# sympathetic

Organism: Homo sapiens
Source: Harmonizome dataset GeneRIF Biological Term Annotations
Set type: biological term
Association: gene-biological term associations from literature-supported statements describing functions of genes
Measurement: association by literature curation

Genes (66):
EPAS1, NAIP, CHRNB2, UCN2, CRYAA, SLC6A4, SNCA, MYC, AGT, INS, HAND2, ESR1, NRG1, ALK, MC4R, SOD1, TP53, ACE2, SGCD, HSPA1A, CFTR, RNLS, NRP2, OXTR, UTS2,
LEP, GCG, SEMA3C, TP73, ACE, DBH, MYCN, FTO, PHOX2B, LRRK2, NR3C2, PDC, COMT, SERPINE1, RET, SLC18A2, GCH1, EDN1, LEPR, SLC6A2, HCRT, SELP, CHRNA3, OPHN1, ADRA1A,
NPPB, ADRA2C, NPY, TAC1, CSF3, IGF2, MDK, HSD17B1, HAND1, PYGM, UCP2, CHGA, ADRB2, GHRL, KCNQ1, GNB3
